Organism: Homo sapiens
Source: HGNC gene groups

Members (3):
- DHX58 (DExH-box helicase 58)
- IFIH1 (interferon induced with helicase C domain 1)
- RIGI

Gene group: RIG-I RNA sensor family
The RIGI family of RNA sensors are pattern recognition receptors that recognize pathogen RNA and trigger an innate immune response. References: PMID:23611287, PMID:29677479, PMID:38884803.
Identifier: HGNC group 3439
